Organism: Homo sapiens
Source: miEAA, NPInter mature

microRNAs (4):
hsa-miR-324-3p, hsa-miR-558, hsa-miR-615-3p, hsa-miR-744-3p

microRNA set: RAB11FIP1
